Organism: Homo sapiens
Source: MSigDB 2026.2.Hs, GO molecular function

Members (37):
AADAC, ADPRS, AMDHD2, CES1, CES2, ESD, HDAC1, HDAC10, HDAC11, HDAC2, HDAC3, HDAC4, HDAC5, HDAC6, HDAC7, HDAC8, HDAC9, MACROD1, MACROD2, MIER1, MIER2, MTA2, NDST1, NDST2, NDST3,
NDST4, OARD1, PIGL, SIRT1, SIRT2, SIRT3, SIRT4, SIRT5, SIRT6, SIRT7, SUDS3, YDJC

Gene list: GOMF_DEACETYLASE_ACTIVITY
deacetylase activity
Exact source: GO:0019213
